Organism: Schizosaccharomyces pombe
Source: Gene Ontology annotations
Aspect: biological process
Evidence codes: IEA electronic annotation; NAS non-traceable author statement

Genes annotated directly (2):
- bxi1 (BAX inhibitor family protein Bxi1): involved in, NAS
- SPOM_SPBC2G5.01 (Ca(2+) binding protein): involved in, IEA

GO term: endoplasmic reticulum calcium ion homeostasis
Any process involved in the maintenance of an internal steady state of calcium ions within the endoplasmic reticulum of a cell or between the endoplasmic reticulum and its surroundings.
Identifier: GO:0032469
Synonyms: calcium ion homeostasis in endoplasmic reticulum; calcium ion homeostasis in ER; endoplasmic reticulum calcium ion concentration regulation; ER calcium ion concentration regulation; ER calcium ion homeostasis; regulation of calcium ion concentration in endoplasmic reticulum
Parent terms: is a intracellular calcium ion homeostasis
